URGCP
Homo sapiens, miEAA, NPInter mature

microRNAs (63):
- hsa-miR-3681-3p
- hsa-miR-519d-3p
- hsa-miR-27a-3p
- hsa-miR-30b-3p
- hsa-miR-30d-3p
- hsa-miR-637
- hsa-miR-526b-3p
- hsa-miR-523-3p
- hsa-miR-595
- hsa-miR-302e
- hsa-miR-302d-3p
- hsa-miR-520h
- hsa-miR-302b-3p
- hsa-miR-30c-1-3p
- hsa-miR-28-3p
- hsa-miR-147a
- hsa-miR-30e-3p
- hsa-miR-3160-3p
- hsa-miR-1291
- hsa-miR-372-3p
- hsa-miR-373-3p
- hsa-miR-511-5p
- hsa-miR-106b-3p
- hsa-miR-141-3p
- hsa-miR-106a-3p
- hsa-miR-520a-3p
- hsa-miR-216a-3p
- hsa-miR-877-3p
- hsa-miR-644a
- hsa-miR-10b-3p
- hsa-miR-17-3p
- hsa-miR-10a-3p
- hsa-miR-708-3p
- hsa-miR-4322
- hsa-miR-4257
- hsa-miR-573
- hsa-miR-93-3p
- hsa-miR-1208
- hsa-miR-20b-3p
- hsa-miR-520g-3p
- hsa-miR-1267
- hsa-miR-27b-3p
- hsa-miR-2114-3p
- hsa-miR-520e-3p
- hsa-miR-200a-3p
- hsa-miR-202-3p
- hsa-miR-455-3p
- hsa-miR-1238-3p
- hsa-miR-512-3p
- hsa-miR-30a-3p
- hsa-miR-302a-3p
- hsa-miR-128-3p
- hsa-miR-520b-3p
- hsa-miR-20a-3p
- hsa-miR-942-5p
- hsa-miR-339-3p
- hsa-miR-4292
- hsa-miR-3139
- hsa-miR-3151-5p
- hsa-miR-520c-3p
- hsa-miR-520d-3p
- hsa-miR-18a-3p
- hsa-miR-302c-3p
